mmu-miR-466h-5p
Mus musculus, RegNetwork

Targets (224):
Orc4, Hs6st2, Kansl1l, Fubp1, Anxa3, Gabrb2, Clstn2, 4930519F16Rik, Xdh, Mcpt2, D630023F18Rik, Stk3, Simc1, Myoz2, Smg7, E2f8, Atp8a2, Bin1, Exoc4, Prrg2, Lrrk1, Rnase2a, Ctnnd2, Elmo2, Gm9,
Nrip3, Zmym4, Sgk1, Coq10a, Ank3, Galnt1, Slc30a8, Tpbg, Trdn, Orai1, Calb2, Hivep2, Gpr88, Trub1, Nipsnap2, Mgrn1, Gpr149, Krabd3, Stau1, Fat2, Sorbs2, Tax1bp1, Gramd1b, Usp25, Bmp2,
Usp2, Enox2, Scai, Meaf6, Stox2, Nin, Grin3b, Fndc3a, Lcn10, Vim, Ceacam20, Mbd5, Asic2, Nrn1l, Tbc1d19, Slc6a1, Memo1, Ola1, Mea1, Hnrnpa2b1, Neurod6, Lrrc8c, Slc26a7, Shfl, Auh,
Limk1, Kcnq2, Thnsl1, Catsper4, Dmwd, Fstl4, Hspa2, Rabep1, Cnga2, Cd59b, E330013P04Rik, Rbpms2, Ttc28, Sec11a, Rapgef6, Hectd3, Ckap5, Gpr101, Mmp20, Nup58, Oscp1, Snx3, Mast1, Wnt7a, Tjp1,
Setd2, Pla2g10, Rnf144a, Sumo2, Itga6, Ankrd28, Gbf1, Tceal3, Pilrb2, Rhebl1, Armc8, Soat2, Yy1, Cyb5r3, Wdr6, Bach2, Slc7a4, Gjd2, Bnc2, Nlrp9b, Srgap3, Akap9, Hectd1, Sin3a, Zdhhc19,
Tg, Sik2, Slc4a1ap, Plaat1, Efna5, Fcrla, Aff1, Sat1, Psme3, Ngrn, Zfp707, Srgap2, Kcnh5, Smc6, Anp32a, Kat6a, Ywhah, Unc5a, Cd200r1, Map3k9, Clec4d, Arrb2, Ear6, Ncoa2, Ppp1r10,
Ubap2l, Tnfrsf4, Chst1, Grin2b, Bcl3, Rrad, Tnk2, Smim45, Rfx6, Ift122, Armcx1, Ric8b, Vac14, Ipo9, Bean1, Bcas3, Rpp14, Rai2, Rnf220, Btbd7, Zfp287, Acaa2, Nrip1, Vps25, Defb4,
Ppm1a, Clvs2, Ncor1, Virma, Dennd4a, Ppargc1a, Myo1d, Clcn3, Zfp952, Abl2, Tomm20l, Defb20, Nufip2, Slc33a1, Ssbp2, Smim41, Jagn1, Tnpo2, Actg1, Cxcl11, Cd59a, Dmac1, Pck2, Pianp, Zswim2,
Lair1, Mef2a, Dmrtc1a, Arhgap26, Lonrf1, Gpr39, Fhod3, Tlx1, Zfp866, Cfap20, Hsd11b1, Ube2n, Gsc, Slc4a9, Msh6, Nkx2-3, Pigb, Tmem178b, Ltf, Srp72, Cxcl9, Pitpnb, Gm7008, Mmrn1
